Organism: Homo sapiens
Source: Enrichr library Reactome 2022
Set type: genes taking part in a curated pathway
Resource: https://reactome.org/download-data

Genes (310):
ABL1 ABRAXAS1 ACD ACTL6A ACTR5 ACTR8 ADPRS ALKBH2 ALKBH3 ALKBH5 APBB1 APEX1 AQR ARTN ASCC1 ASCC2 ASCC3 ATM ATRIP BABAM1 BABAM2 BARD1 BAZ1B BLM BRCA1
BRCA2 BRCC3 BRIP1 CCNA1 CCNA2 CCNH CDK2 CDK7 CENPS-CORT CENPX CETN2 CHD1L CHEK1 CHEK2 CLSPN CNKSR3 COPS2 COPS3 COPS4 COPS5 COPS6 COPS7A COPS8 CUL4A CUL4B
DCLRE1A DCLRE1B DCLRE1C DDB1 DDB2 DNA2 DTL ELL EME1 EME2 EP300 ERCC1 ERCC2 ERCC3 ERCC4 ERCC5 ERCC6 ERCC8 EXO1 EYA1 EYA2 EYA3 EYA4 FAAP100 FAAP20
FAAP24 FAN1 FANCA FANCB FANCC FANCD2 FANCE FANCF FANCG FANCI FANCL FANCM FEN1 FTO GEN1 GPS1 GTF2H1 GTF2H2 GTF2H3 GTF2H4 GTF2H5 H2AB1 H2AC14 H2AC19 H2AC20
H2AC4 H2AC6 H2AC7 H2AJ H2AX H2AZ1 H2AZ2 H2BC1 H2BC11 H2BC12 H2BC12L H2BC13 H2BC14 H2BC15 H2BC17 H2BC21 H2BC26 H2BC3 H2BC4 H2BC5 H2BC9 H3-4 H4C15 HERC2 HMGN1
HUS1 INO80 INO80B INO80C INO80D INO80E ISG15 ISY1-RAB43 KAT5 KDM4A KDM4B KPNA2 LIG4 LRIF1 LRIG1 LRIG3 MAD2L2 MAPK8 MBD4 MCRS1 MDC1 MGMT MLH1 MNAT1 MPG
MRE11 MSH2 MSH3 MSH6 MUS81 MUTYH NEIL1 NEIL2 NEIL3 NFRKB NHEJ1 NPLOC4 NSD2 NTHL1 OGG1 PALB2 PARG PARP1 PARP2 PAXIP1 PCLAF PCNA PIAS1 PIAS3 PIAS4
PMS2 PNKP POLD1 POLD2 POLD3 POLD4 POLE POLE2 POLE3 POLE4 POLG2 POLH POLI POLK POLL POLM POLN POLR1A POLR1B POLR2A POLR2B POLR2C POLR2D POLR2E POLR2F
POLR2G POLR2H POLR2I POLR2J POLR2K POLR2L POT1 POTEF PPIE PPP4C PPP4R2 PPP5C PRKDC PRPF19 RAD17 RAD18 RAD23A RAD23B RAD50 RAD51 RAD51AP1 RAD51B RAD51C RAD51D RAD52
RAD9A RAD9B RBBP8 RBX1 RCHY1 REV1 REV3L RFC2 RFC3 RFC4 RFC5 RHNO1 RMI1 RMI2 RNF111 RNF168 RNF4 RNF8 RPA3 RPS27A RRAD RTEL1 RUVBL1 SEM1 SERPINA2
SIRT6 SLC19A1 SLX1A SLX4 SMARCA5 SMUG1 SPIDR SPRTN SUMO1 SUMO2 TCEA1 TDG TDP1 TDP2 TERF1 TERF2 TERF2IP TFPT TIMELESS TINF2 TIPIN TOP3A TOPBP1 TP53 TP53BP1
TRIM25 UBA52 UBA7 UBB UBC UBE2B UBE2I UBE2L6 UBE2N UBE2T UBE2V2 UBXN1 UFD1 UIMC1 UNG USP1 USP32 USP43 USP45 USP7 UVSSA VCP WDR48 WRN XAB2
XPA XPC XRCC1 XRCC2 XRCC3 XRCC4 XRCC5 XRCC6 YY1 ZNF830

Gene set: DNA Repair R-HSA-73894
